GO term: histone H3K4 methyltransferase activity
Species: Caenorhabditis elegans
Database: Gene Ontology annotations
Description: Catalysis of the reaction: S-adenosyl-L-methionine + histone H3 L-lysine (position 4) = S-adenosyl-L-homocysteine + histone H3 N6-methyl-L-lysine (position 4). This reaction is the addition of up to three methyl groups to the lysine residue at position 4 of the histone H3 protein.
Identifier: GO:0042800
Synonyms: histone H3 lysine 4-specific methyltransferase activity; histone H3K4 methylase activity; histone lysine N-methyltransferase activity (H3-K4 specific); histone methylase activity (H3-K4 specific); histone methyltransferase activity (H3-K4 specific); histone-H3K4 methyltransferase activity
Parent terms: is a protein-lysine N-methyltransferase activity; is a histone H3 methyltransferase activity
Child terms with annotated genes: histone H3K4 monomethyltransferase activity (2); histone H3K4 trimethyltransferase activity (1)
Aspect: molecular function
Evidence codes: IBA biological aspect of ancestor; IDA direct assay; IEA electronic annotation

Genes annotated directly (5):
- set-2 (Histone-lysine N-methyltransferase set-2): enables, IDA PMID:20555324; IEA; IBA
- set-30 (MYND-type domain-containing protein): enables, IDA PMID:24685137
- set-17 (Histone-lysine N-methyltransferase set-17): enables, IDA PMID:24685137
- set-16 (PHD-type domain-containing protein): enables, IDA PMID:20188723; IEA
- set-29 (SET domain-containing protein): enables, IBA
